Organism: Xenopus tropicalis
Source: Gene Ontology annotations
Aspect: molecular function
Evidence codes: IBA biological aspect of ancestor; IEA electronic annotation

Genes annotated directly (1):
- irs1 (insulin receptor substrate 1): enables, IEA

Genes annotated directly: enables, IBA (12):
mapk8ip3, spata2, gnb5, gnb1, gnb4, spag9, sorbs1, poc1b, magi2, LOC100493724, grb10, gnb3

Further genes annotated to more specific terms (14):
LOC549936, sh2b2, LOC100498409, shank2, irs2, gab2, shank1, sh2b1, frs2, shank3, tradd, sh2b3, frs3, irs4

GO term: signaling receptor complex adaptor activity
The binding activity of a molecule that provides a physical support for the assembly of a multiprotein receptor signaling complex.
Identifier: GO:0030159
Synonyms: receptor signaling complex adaptor activity; receptor signaling complex scaffold activity; receptor signaling complex scaffold protein activity; receptor signalling complex adaptor activity; receptor signalling complex scaffold activity
Parent terms: is a signaling adaptor activity
Child terms with annotated genes: transmembrane receptor protein tyrosine kinase adaptor activity (12); synaptic receptor adaptor activity (3)
